GO term: galactose 1-dehydrogenase (NADP+) activity
Species: Rattus norvegicus
Database: Gene Ontology annotations
Description: Catalysis of the reaction: D-galactose + NADP+ = D-galactonolactone + NADPH.
Identifier: GO:0047910
Parent terms: is a oxidoreductase activity, acting on the CH-OH group of donors, NAD or NADP as acceptor
Aspect: molecular function
Evidence codes: IEA electronic annotation; ISO sequence orthology

Genes annotated directly (1):
- Dhdh (dihydrodiol dehydrogenase): enables, IEA; ISO
